# positive regulation of JUN kinase activity

Organism: Rattus norvegicus
Source: Gene Ontology annotations
Aspect: biological process
Evidence codes: IDA direct assay; ISS sequence or structural similarity

Any process that activates or increases the frequency, rate or extent of JUN kinase activity.

Genes annotated directly (2):
- Fgd4 (FYVE, RhoGEF and PH domain containing 4): acts upstream of or within, IDA PMID:9668039
- Map3k7 (mitogen activated protein kinase kinase kinase 7): involved in, ISS

Identifier: GO:0043507
Synonyms: positive regulation of JUNK activity; up regulation of JNK activity; up-regulation of JNK activity; upregulation of JNK activity
Parent terms: is a positive regulation of MAP kinase activity; is a regulation of JUN kinase activity
